MRM1 (Saccharomyces cerevisiae): relations recorded in curated interaction databases

MRM1 interacts with ACO1 (IntAct) [PMID 22034500]; ADH2 (IntAct) [PMID 22034500]; ADH3 (IntAct) [PMID 22034500]; BAT1 (IntAct) [PMID 16429126, 22034500]; BAT2 (IntAct) [PMID 16429126, 22034500]; CCR4 (BioGRID) [PMID 29158339]; ENO1 (IntAct) [PMID 22034500]; FBP1 (IntAct) [PMID 16554755]; GPT2 (IntAct) [PMID 16429126]; HEM1 (IntAct) [PMID 22034500]; IDH1 (IntAct) [PMID 22034500]; IDH2 (IntAct) [PMID 22034500]; KNS1 (IntAct/BioGRID) [PMID 20489023]; LEU1 (IntAct) [PMID 22034500]; LSM5 (IntAct/BioGRID) [PMID 10900456]; MDH1 (IntAct) [PMID 22034500]; MRP1 (IntAct) [PMID 22034500]; MRPL1 (IntAct) [PMID 16429126]; MRPL10 (IntAct/BioGRID) [PMID 11805826, 16429126]; MRPL13 (IntAct) [PMID 16429126]; MRPL15 (IntAct) [PMID 16429126, 22034500]; MRPL16 (IntAct) [PMID 16429126]; MRPL17 (IntAct) [PMID 16429126, 22034500]; MRPL20 (IntAct) [PMID 16429126]; MRPL22 (IntAct) [PMID 16429126].
MRM1 interacts with MRPL23 (IntAct) [PMID 16429126, 22034500]; MRPL24 (IntAct) [PMID 16429126]; MRPL27 (IntAct) [PMID 16429126]; MRPL28 (IntAct) [PMID 16429126, 22034500]; MRPL3 (IntAct) [PMID 16429126, 22034500]; MRPL35 (IntAct) [PMID 16429126, 22034500]; MRPL36 (IntAct) [PMID 16429126]; MRPL39 (IntAct) [PMID 16429126]; MRPL4 (IntAct) [PMID 16429126]; MRPL44 (IntAct) [PMID 16429126]; MRPL49 (IntAct) [PMID 22034500]; MRPL51 (IntAct) [PMID 16429126, 22034500]; MRPL9 (IntAct) [PMID 16429126]; MRPS35 (IntAct) [PMID 22034500]; MRPS9 (IntAct) [PMID 22034500]; PGK1 (IntAct) [PMID 22034500]; RAD51 (IntAct) [PMID 16429126]; RPL13A (IntAct) [PMID 22034500]; RPL32 (IntAct) [PMID 22034500]; RPS5 (IntAct) [PMID 22034500]; SDH1 (IntAct) [PMID 22034500]; SHQ1 (IntAct) [PMID 16429126]; SSA2 (IntAct) [PMID 22034500]; TIF1 (IntAct) [PMID 22034500]; TPI1 (IntAct) [PMID 22034500].
MRM1 interacts with UFD1 (IntAct) [PMID 16554755]; UTP20 (IntAct) [PMID 16429126].